Organism: Mus musculus
Source: MSigDB 2026.2.Mm, GO biological process

Members (10):
- Efl1 (elongation factor like GTPase 1)
- Xrcc5 (X-ray repair complementing 5)
- Ddx3x (DEAD box helicase 3, X-linked)
- C1qbp (complement component 1, q subcomponent binding protein)
- Prkdc (protein kinase, DNA activated, catalytic polypeptide)
- Eif6 (eukaryotic translation initiation factor 6)
- Zfp574 (zinc finger protein 574)
- Rpl38 (ribosomal protein L38)
- Sbds (SBDS ribosome maturation factor)
- Abt1 (activator of basal transcription 1)

Gene set: GOBP_CYTOSOLIC_RIBOSOME_ASSEMBLY
cytosolic ribosome assembly
Exact source: GO:0042256
